Organism: Mus musculus
Source: TransmiR v3, ChIP-seq

Level 1: binding at a predicted promoter (2):
- mmu-mir-101c
- mmu-mir-6236

Level 2: binding at a promoter supported by high-throughput data (1):
mmu-mir-6905

Transcription factor: Htatsf1 (HIV TAT specific factor 1)
